# Embryo_Heim07_2325genes

Organism: Homo sapiens
Source: GeneSigDB
Tissue: Embryo
Study organism: Human
Platform: affy_U133Plus2
Source paper: PMID 17880687, TableS21

Supplementary Table 2

Genes (1699):
AAK1, ABCA1, ABCB8, ABCD1, ABCG2, ABHD12, ABHD2, ABO, ABRAXAS1, ABTB3, AC000120.8, AC002472.8, AC004410.1, AC006445.1, AC006445.8, AC007383.3, AC007390.5, AC009299.3, AC009336.21, AC009336.23, AC009336.24, AC012215.1, AC012652.1, AC016747.3, AC017002.2,
AC024560.3, AC026740.1, AC058791.2, AC068533.7, AC068587.3, AC074008.4, AC078802.1, AC087269.1, AC090937.2, AC104066.1, AC110814.1, AC114772.1, AC116614.1, AC126775.1, AC133637.1, AC135352.2, AC135731.1, ACACA, ACCS, ACER3, ACKR3, ACOX1, ACOX2, ACSL3, ACSL4,
ACSM1, ACTR2, ACVR1B, ACVR2B, ADAM17, ADAMTS1, ADAMTS8, ADAMTSL4, ADCYAP1R1, ADD2, ADGRA2, ADI1, ADM, ADRA2A, AFF3, AFTPH, AGFG1, AGMAT, AGO1, AGRN, AHCTF1, AHCYL1, AHCYL2, AHSP, AK3,
AK4, AK4P3, AKAP1, AKAP10, AKAP13, AKAP7, AKAP8L, AKTIP, AL133167.1, AL139022.1, AL356356.1, AL445670.1, AL450992.2, AL603926.3, ALDH1B1, ALG13, ALG6, ALS2, AMER1, AMER2, AMIGO2, AMOTL2, ANGEL2, ANKRD10, ANKRD11,
ANKRD18A, ANKRD6, ANOS1, ANP32A, ANTXR1, ANXA11, AOX1, AP000459.4, AP001350.3, AP002478.2, AP1AR, AP1S2, AP3B1, AP3D1, APBB2, APOBEC3G, AQP11, ARAP3, ARFIP1, ARG2, ARGLU1, ARHGAP18, ARHGAP23, ARHGAP29, ARHGAP44,
ARHGAP8, ARHGEF5, ARHGEF6, ARID1B, ARID2, ARID4A, ARID5A, ARL4C, ARMC8, ARNT, ARV1, ASAP2, ASAP3, ASB8, ASNS, ASPM, ASRGL1, ASXL2, ATF2, ATL1, ATL2, ATOH8, ATOSA, ATOSB, ATP13A3,
ATP5F1E, ATP6V0A4, ATP6V0E2, ATP8B1, ATRX, ATXN2, ATXN7L3B, AURKB, AXIN2, AZIN1, B3GALT5, B3GAT1, B3GNT5, B3GNT7, BAALC, BACH1, BACH2, BAD, BAG4, BAMBI, BBS4, BBX, BCAT1, BCKDHB, BCL2L1,
BCL2L14, BCL6, BCLAF1, BCOR, BDH1, BEND3, BEND7, BFAR, BICRAL, BIN1, BLNK, BLTP2, BLVRA, BMF, BMP4, BOK, BPTF, BRD3, BRI3, BRI3BP, BRINP1, BTG2, BTG3, BUB1, BUB3,
BUD13, BX322557.10, C14orf132, C18orf54, C1GALT1, C1orf115, C1orf174, C1orf52, C1orf94, C1S, C21orf91, C2CD2, C6orf120, C6orf141, C8orf58, CA11, CA12, CA2, CA5BP1, CACNA2D1, CACNA2D3, CADM3, CADPS, CALD1, CALHM6,
CALML4, CAMK2N1, CAMK2N2, CAPN2, CAPN6, CARD10, CARM1, CARNMT1, CASD1, CASP8, CASTOR3P, CAVIN3, CBLN1, CCDC13, CCDC136, CCDC141, CCDC18, CCDC186, CCDC6, CCDC85B, CCDC85C, CCDC88A, CCDC90B, CCDC92, CCKBR,
CCND1, CCND2, CCND3, CCNDBP1, CCNE2, CCNG2, CCNYL1, CD200, CD44, CD58, CD9, CDC14B, CDC42, CDC42BPA, CDC42EP3, CDC42SE2, CDH3, CDK17, CDK18, CDK2, CDK9, CDKN1B, CDS2, CDX2, CENPA,
CEP128, CEP131, CEP41, CEP70, CERKL, CFAP95, CFTR, CGN, CHD3, CHD4, CHD7, CHD9, CHEK2, CHML, CHMP3, CHN2, CHRM3, CHRNA5, CHST4, CHST6, CIAO1, CIART, CITED2, CKB, CKLF,
CLCN5, CLDN10, CLDN2, CLDN6, CLDN7, CLEC4D, CLIC4, CLIP1, CLK1, CLK4, CLN8, CNIH3, CNKSR2, CNMD, CNR1, CNTN2, CNTNAP1, CNTNAP2, CNTNAP3B, CNTRL, COCH, COL16A1, COL21A1, COL22A1, COL27A1,
COL4A1, COL6A1, COL6A2, COL6A3, COL9A3, COMMD3, CORO2A, CORO6, COTL1, CPAP, CPEB4, CPLX2, CPT1A, CRABP2, CREB3L1, CREB5, CREBRF, CRIPTO3, CRKL, CRLF1, CRLS1, CSKMT, CSMD2, CSNK1G1, CSNK1G3,
CSPG5, CSRNP1, CSRP1, CTAGE8, CTC-358I24.1, CTC-547D20.1, CTDSPL, CTH, CTHRC1, CUL3, CUX1, CXCL12, CXCL14, CYBRD1, CYCS, CYP1A1, CYP1B1, CYP26A1, CYP26B1, CYRIA, CYTOR, DAAM1, DAB1, DACT1, DACT3,
DAGLB, DAPK1, DBNDD1, DBT, DCAF17, DCAF6, DCAF7, DCBLD1, DCBLD2, DCPS, DCTD, DCX, DDIT3, DDR1, DDX17, DDX25, DDX39B, DDX3X, DDX3Y, DDX52, DENND4C, DEPTOR, DHRS3, DHX32, DHX9,
DIAPH2, DIDO1, DIRAS3, DLC1, DLG1, DLG5, DLK1, DLX2, DLX5, DMRT1, DNAH14, DNAJC18, DNAJC3, DNM1L, DNPH1, DOCK5, DOCK6, DOK5, DPP6, DPPA3, DPY19L2, DPYSL3, DRAXIN, DSC2, DSP,
DSTYK, DTNA, DUSP10, DUSP4, DUSP5, DUSP9, DYNC1I1, EBF3, ECPAS, EDN1, EFCAB7, EFEMP1, EFNB2, EFS, EGFR, EHMT1, EIF2S3, EIF4B, ELAC1, ELF4, ELK3, ELL2, ELOVL6, ELP4, EMILIN2,
EMILIN3, EML4, EMP3, EMSY, ENC1, ENO3, ENPP1, ENTREP1, EOMES, EPAS1, EPB41, EPB41L1, EPB41L2, EPB41L4B, EPCAM, EPHA1, EPHA2, EPHB3, EPHB6, ERBB2, ERBB3, ERCC4, ERI1, ERICH1, ERLIN1,
ESCO1, ESYT3, ETFDH, ETS1, ETV4, ETV5, ETV6, EVA1C, EXD2, EXT1, EXTL3, EYA3, EZH2, EZR, F2RL1, F2RL2, FABP7, FADS1, FAM107B, FAM110B, FAM110D, FAM124A, FAM124B, FAM13A, FAM161A,
FAM162B, FAM171B, FAM174B, FAM199X, FAM20C, FAM3A, FAM53B, FAM86B1, FAR1, FAR2, FAT3, FAXC, FBXO25, FBXO36, FBXO41, FCF1, FEM1B, FEM1C, FERMT1, FERMT2, FEZ1, FGD4, FGD5, FGF2, FGFR1OP2,
FHDC1, FHL2, FIGN, FKBP5, FLNB, FLRT2, FLT1, FMNL2, FNBP1L, FNDC5, FNIP1, FNIP2, FOLR1, FOS, FOXA3, FOXK1, FOXN4, FOXO4, FOXO6, FOXP1, FOXP4, FRAT2, FREM2, FRMD4A, FRS2,
FTX, FUS, FUT1, FUT4, FXN, FXYD5, FXYD6, FZD10, FZD5, G2E3, G3BP1, GABBR1, GABBR2, GABPA, GABRA5, GABRB2, GAD1, GALNT12, GALNT4, GALR2, GAPVD1, GARS1, GAS1, GAS2L1, GATA3,
GATB, GCFC2, GCNT2, GEM, GFPT2, GJC1, GKAP1, GLI2, GLIS2, GLS, GLS2, GLT1D1, GMFB, GNA13, GNAO1, GNAS, GNB4, GNG2, GNG3, GOLGA8B, GON4L, GPATCH11, GPC6, GPD2, GPM6B,
GPR143, GPRC5A, GPSM2, GRB14, GREB1L, GREM2, GSDME, GSE1, GSTCD, GSTM4, GSTT1, GTF2H2, GTF2I, GTSE1, GULP1, H2AC25, H2BC10, HABP4, HACL1, HAPLN4, HAS2, HAS3, HASPIN, HCG11, HCN4,
HDAC9, HEATR1, HECA, HECTD1, HEG1, HELLS, HERC1, HERPUD2, HES1, HESX1, HK2, HLA-DMA, HLA-DPB2, HMCN1, HMGCS1, HMOX1, HNF1B, HNRNPA1, HNRNPD, HNRNPH1, HNRNPH3, HNRNPU, HOMER3, HOTAIRM1, HOXA1,
HOXA2, HOXA3, HOXA5, HOXB13, HOXB3, HOXB4, HOXB5, HOXC4, HOXD3, HOXD4, HPCAL1, HPS3, HSD17B11, HSD17B6, HSP90B1, HSPA13, HSPA4, HTATSF1, HTR1D, HTRA1, HUNK, HYCC1, IAH1, ICA1L, ICE2,
ID2, IER5L, IFI16, IFITM1, IFT22, IGDCC4, IGF2BP1, IGFBP6, IGSF5, IL13RA1, IL17RB, IL17RD, IL4R, IL6ST, IMPACT, INA, INAVA, INCENP, INHBB, INIP, INO80D, IQGAP2, IRF9, IRX2, ISG15,
ISOC2, ISYNA1, ITCH, ITGA4, ITGA6, ITGB1BP2, ITGB8, ITIH5, ITPK1, ITPKB, ITPR2, IWS1, JADE1, JAG1, JAM2, JAM3, JMJD1C, JPH1, JPT1, JUN, KANSL1, KANSL1L, KANSL3, KAT2B, KAT7,
KAZN, KBTBD4, KCNG1, KCNJ4, KCNN2, KCNN4, KCNQ4, KCNT2, KCTD12, KCTD20, KCTD9, KDM2B, KDM5A, KDR, KHDC4, KHDRBS1, KHNYN, KHSRP, KIAA1958, KIF1A, KIF21B, KIF26B, KIF3A, KIFAP3, KIZ,
KLF13, KLF3, KLF4, KLF8, KLHDC10, KLHDC7A, KLHL18, KLHL24, KLHL29, KLHL4, KLHL7, KLHL9, KLK13, KLRG2, KMT2A, KMT2C, KMT2E, KMT5A, KNL1, KRTCAP3, KYAT1, L1CAM, L1TD1, LAMB1, LAMC2,
LARGE2, LARP1B, LARS1, LCA5, LCTL, LDAF1, LDLRAD3, LEF1, LEFTY2, LEMD1, LFNG, LGALS3, LHFPL4, LHX6, LIG3, LIMCH1, LIMD1, LIMS1, LIN7B, LINC00467, LINC00862, LIPG, LIPT1, LMBR1, LMCD1,
LMO3, LNX1, LPAR3, LPAR4, LPCAT2, LPIN1, LPP, LRAT, LRATD2, LRMDA, LRRC20, LRRC34, LRRC4, LRRC58, LRRC8A, LRRK1, LRRN1, LRRN2, LSM12, LTBP1, LTBP3, LYN, LYPD1, LYRM7, M6PR,
MACC1, MAF, MAFF, MAGI2, MAL2, MALAT1, MAML2, MAML3, MAP1B, MAP3K12, MAP3K5, MAPK12, MAPKAPK2, MAPRE2, MARCKS, MARK1, MARVELD2, MARVELD3, MATR3, MBD2, MBNL1, MBTD1, MCCC2, MCOLN3, MCTP1,
MDK, MDM2, MDM4, MECOM, MED13L, MED18, MEIS1, MEIS2, MERTK, METRN, METTL1, METTL16, METTL8, MEX3B, MGAT4A, MGST1, MIAT, MID1, MIDEAS, MIER3, MIR1182, MIR135A2, MIR17HG, MIR205, MIR21,
MIR367, MIR9-2, MKRN2, MME, MMP15, MMRN2, MN1, MOB1A, MOB3B, MON1B, MPP2, MPRIP, MRAP2, MREG, MRPS6, MRS2, MSX2, MTAP, MTARC2, MTDH, MTRF1L, MTSS1, MTX3, MXI1, MYC,
MYCL, MYCT1, MYD88, MYH10, MYH2, MYH6, MYLIP, MYO10, MYO5B, MYO5C, MYO6, MYOF, MYOM2, NAA35, NAALAD2, NAB1, NAIP, NANOS1, NASP, NAV2, NBEAL1, NBN, NBPF15, NBPF20, NBPF3,
NCAM1, NCAM2, NCOA2, NCOA3, NCS1, NDRG2, NEAT1, NEFH, NEK6, NEMP1, NES, NEURL2, NFIA, NFKBIZ, NFYA, NHS, NID1, NINL, NIPAL3, NIPBL, NKX3-2, NLGN4X, NMI, NMU, NODAL,
NOL4L, NOTCH2NLA, NPPB, NPTN, NPTX2, NR1D2, NR2C1, NR2F6, NR3C1, NR5A2, NR6A1, NRIP1, NRK, NRP1, NRP2, NUAK1, NUCKS1, NUDT21, NUDT4, NUP107, NUP133, NUP43, NUP58, NXT2, OAZ2,
OBSL1, OCIAD2, OGFOD1, OLFM1, ONECUT1, OPRK1, OR2A9P, ORAI2, OSTM1, OTUD7B, P2RX4, PAFAH1B1, PAFAH2, PAICS, PALLD, PALM2AKAP2, PALS1, PALS2, PANK3, PANX1, PARP8, PAXBP1, PBX1, PCDH17, PCDH19,
PCDHAC2, PCED1B, PCM1, PCMTD1, PCNX2, PDE10A, PDE4B, PDE4DIP, PDGFA, PDGFB, PDGFRA, PDK1, PDLIM1, PDLIM2, PDLIM4, PDLIM5, PDZD2, PDZD4, PEAR1, PEG10, PELI1, PEX13, PFKFB2, PGAM5, PGAP1,
PGGT1B, PGPEP1, PGRMC2, PHACTR2, PHC1, PHF3, PHGDH, PHKB, PHLDA1, PHLDA2, PHLDB2, PHYHD1, PIAS1, PIAS2, PIK3C2A, PIK3C2B, PIK3CB, PIM2, PITPNC1, PKIG, PKP2, PKP4, PLAG1, PLAGL1, PLAUR,
PLCG2, PLD3, PLEKHA5, PLEKHA6, PLEKHB1, PLEKHG4B, PLEKHO2, PLIN2, PLK4, PLLP, PLP1, PLP2, PLPP3, PLPP4, PLPP5, PLS1, PLXDC2, PLXNA1, PLXNA2, PMAIP1, PMEPA1, PNKP, PNMA6A, PNN, PNP,
POLK, POLR3G, POU3F1, PPARGC1B, PPFIBP1, PPFIBP2, PPIA, PPM1D, PPM1H, PPM1L, PPP1R13B, PPP1R15A, PPP1R1A, PPP2R1B, PPP2R3A, PPP3CA, PPP6R3, PRAC2, PRDM14, PREX1, PREX2, PRICKLE1, PRIMA1, PRKAB2, PRKCH,
PRODH, PROK2, PROM1, PRRC1, PRRC2C, PRSS1, PRSS23, PRSS8, PRTG, PRUNE2, PRXL2A, PSD3, PSPC1, PTBP2, PTBP3, PTGR3, PTPN14, PTPRF, PTPRG, PTPRJ, PTPRS, PTPRU, PTPRZ1, PURA, PURG,
PYCARD, PYCR2, QSER1, RAB12, RAB14, RAB15, RAB18, RAB38, RAB3B, RAB3GAP2, RAB3IP, RABGAP1L, RAD50, RAD51D, RAD54B, RAPGEF5, RAPH1, RARA, RARB, RARG, RASA3, RASD1, RASL11B, RASL12, RASSF10,
RASSF8, RBAK, RBFOX3, RBL1, RBM20, RBM25, RBM26, RBM39, RBM47, RBMS1, RBP1, RBPJ, RCAN1, RCAN3, REC8, REL, RERE, RESF1, RET, RFESD, RFLNB, RFPL1S, RFTN1, RFX3, RFX7,
RGMB, RGPD6, RGS3, RGS4, RHBDD2, RHBDF1, RHBDF2, RHOU, RHPN2, RIC8B, RIMKLB, RIN2, RIOK3, RIPOR3, RLIM, RMST, RNASET2, RND1, RNF125, RNF152, RNF187, RNF207, RNF24, RNGTT, ROR1,
RP11-125B21.2, RP11-129K20.2, RP11-132A1.4, RP11-143E21.7, RP11-154H23.1, RP11-163O17.1, RP11-168O16.1, RP11-175I17.4, RP11-252M21.1, RP11-253E3.3, RP11-25K19.1, RP11-277L2.2, RP11-285F7.2, RP11-292F9.2, RP11-357H14.12, RP11-368J21.2, RP11-380P13.2, RP11-426L16.8, RP11-432B6.3, RP11-546D6.2, RP11-548B3.3, RP11-551L14.1, RP11-664D7.4, RP11-69I8.2, RP11-706O15.5,
RP11-770G2.3, RP11-823P9.1, RP11-82L18.2, RP11-834C11.4, RP11-974F13.6, RP3-412A9.11, RP3-497J21.1, RP4-781L3.1, RP4-792G4.2, RP5-1024G6.5, RPAP3, RPE, RPL37A, RPP25, RPRD1A, RPRM, RPS24, RPS27L, RPS6, RPUSD4, RRAS2, RSBN1, RSRP1, RTKN, RTL5,
RTN3, RTN4, RTN4R, RUNX1T1, RYR2, SALL4, SAMD4A, SAMHD1, SATB1, SCAMP1, SCFD2, SCLY, SCML1, SCN4B, SDE2, SDHAF4, SEC22C, SEC24D, SEH1L, SEL1L3, SEMA3A, SEMA4D, SEMA5A, SEMA5B, SEMA6A,
SEMA6D, SEPHS1, SEPTIN11, SEPTIN7, SERINC5, SERPINB6, SERPINB9, SERPIND1, SERPINE1, SERTAD2, SERTAD4, SERTAD4-AS1, SERTM1, SESN1, SET, SETD2, SF1, SFRP2, SGCB, SGCE, SH3BGRL2, SH3BP4, SH3PXD2A, SHANK2, SHC1,
SHC3, SHD, SHFL, SHISA2, SHISA3, SHISA9, SHROOM2, SIN3A, SIPA1, SIPA1L1, SIPA1L2, SIX6, SKAP2, SKIC3, SKIDA1, SKIL, SKP2, SLC10A3, SLC11A2, SLC13A3, SLC15A2, SLC16A2, SLC16A5, SLC16A9, SLC1A1,
SLC1A6, SLC22A23, SLC25A15, SLC25A29, SLC26A6, SLC29A1, SLC2A3, SLC35F6, SLC37A1, SLC39A14, SLC39A8, SLC39A9, SLC43A3, SLC44A1, SLC5A3, SLC7A5, SLC7A7, SLIT2, SLX4IP, SMAD1, SMAD3, SMAD5, SMAD6, SMAD7, SMAD9,
SMAGP, SMC1A, SMG7, SMIM43, SMPDL3B, SMYD2, SNAP23, SNAPC1, SNCAIP, SNHG12, SNHG26, SNORA16A, SNORA44, SNORA63, SNORA70, SNORA74A, SNORD50B, SNORD80, SNRNP40, SNTB2, SNX10, SNX13, SNX5, SNX9, SOCS2,
SOCS3, SOD2, SORBS1, SORBS2, SOSTDC1, SOX11, SOX13, SOX21-AS1, SOX3, SOX4, SP3, SP8, SPACA6, SPATA13, SPATA2L, SPATS2L, SPCS3, SPEN, SPIN3, SPINT1, SPOP, SPRED2, SPRY4, SPTAN1, SPTBN1,
SRD5A3, SSBP1, SSBP3, SSPN, ST3GAL1, ST8SIA3, STAT1, STK17A, STK32B, STK4, STON2, STOX2, STRA6, STRAP, STX10, STX16, STX7, STYX, SUCLG2, SULF1, SULT1A1, SULT1A2, SULT1A4, SUPT16H, SUSD3,
SV2C, SYN2, SYNC, SYNE2, SYNGAP1, SYNJ1, SYT13, SYTL1, SYTL2, TACC2, TAF15, TAF3, TAF9B, TAFA4, TAFA5, TAGLN3, TAL2, TAOK1, TAPT1, TARBP1, TASOR2, TBC1D1, TBC1D14, TBC1D16, TBC1D5,
TBC1D8, TBL1X, TBL1XR1, TBX3, TCEAL3, TCEAL8, TCERG1L, TCF4, TCF7, TCF7L1, TEAD1, TEAD2, TEAD4, TECPR1, TEK, TENM4, TENT2, TENT5A, TENT5B, TERF1, TERF2IP, TESMIN, TFAM, TFAP2A, TFE3,
TFPI, TFRC, TGFA, TGIF1, TGOLN2, THAP9, THBS1, THEMIS2, THSD4, THSD7A, THUMPD3, THY1, TIAM1, TIGD1, TIGD2, TIMP3, TIPIN, TJP2, TLCD3A, TLCD4, TLE1, TLK1, TLL2, TM7SF3, TMEM107,
TMEM131L, TMEM132B, TMEM132E, TMEM135, TMEM150C, TMEM158, TMEM163, TMEM168, TMEM170A, TMEM170B, TMEM200A, TMEM200B, TMEM254, TMEM266, TMEM33, TMEM38B, TMEM41B, TMEM50A, TMEM59L, TMEM63A, TMEM74, TMOD3, TMPRSS2, TMT1A, TMTC4,
TNC, TNFAIP8, TNFRSF21, TNFRSF25, TNFRSF8, TNFSF15, TNKS, TNRC18, TNRC6A, TNS3, TOB1, TOLLIP, TOMM22, TOP1, TOX, TOX2, TOX3, TP53, TP53BP1, TPM4, TPP2, TPRA1, TPTE, TRA2B, TRAK1,
TRAM2, TRH, TRIB2, TRIM14, TRIO, TRIP12, TRMU, TRPM3, TRPM7, TRPS1, TSHZ1, TSHZ3, TSPAN12, TSPAN18, TSPAN5, TSPYL2, TSR1, TTC13, TTC39C, TUBA4A, TUBD1, TUFT1, TXLNG, TXNDC15, TYRO3,
U2AF1, U6, U7, UBA6, UBE2B, UBE2H, UBE2W, UBE3B, UBXN8, UFM1, UGCG, UGGT2, UHMK1, UNKL, URGCP, USF3, USP25, USP30, USP42, USP46, USP47, UTP3, VAPB, VASN, VASP,
VAT1, VAT1L, VAX2, VENTX, VEPH1, VHRT, VIM, VPS37B, VSIG10, VSNL1, VTI1A, WBP1L, WDFY1, WDR11, WDR44, WDR86, WFIKKN1, WIPF1, WIPF3, WNK1, WNT3, WNT5A, WNT5B, WSCD1, XKR6,
XPO7, XXYLT1, YAF2, YKT6, YME1L1, YOD1, YTHDC1, YWHAB, Y_RNA, ZBED6, ZBTB20, ZBTB24, ZBTB3, ZBTB46, ZC3H12C, ZCCHC10, ZCCHC7, ZCRB1, ZDHHC17, ZDHHC8BP, ZEB2, ZFAND3, ZFHX3, ZFP64, ZFP69B,
ZFR, ZHX1, ZHX2, ZIC2, ZMIZ1, ZNF101, ZNF117, ZNF239, ZNF281, ZNF3, ZNF367, ZNF395, ZNF398, ZNF436, ZNF436-AS1, ZNF44, ZNF470, ZNF483, ZNF488, ZNF493, ZNF503, ZNF503-AS2, ZNF507, ZNF560, ZNF561,
ZNF597, ZNF607, ZNF614, ZNF618, ZNF638, ZNF655, ZNF660, ZNF669, ZNF678, ZNF697, ZNF703, ZNF704, ZNF738, ZNF75D, ZNF767P, ZNF775, ZNF785, ZNF814, ZNF883, ZNF90, ZSCAN10, ZSCAN2, ZSCAN9, ZXDB
